Organism: Caenorhabditis elegans
Source: Gene Ontology annotations
Aspect: biological process
Evidence codes: IGI genetic interaction; IMP mutant phenotype; NAS non-traceable author statement

Genes annotated directly (16):
- capg-1 (Condensin complex subunit capg-1): involved in, NAS PMID:19119011
- dpy-26 (Condensin complex subunit dpy-26): involved in, NAS PMID:19119011; IMP PMID:8939869
- dpy-27 (Chromosome condensation protein dpy-27): involved in, NAS PMID:19119011; IMP PMID:7954812
- dpy-28 (Condensin complex subunit 1): involved in, NAS PMID:19119011
- dpy-30: involved in, IMP PMID:7588066
- fox-1 (Sex determination protein fox-1): involved in, IGI with sex-1 PMID:16139225; IMP PMID:33372658; IMP PMID:9217163
- lin-28 (Protein lin-28): involved in, IGI with fox-1, sea-2, sex-1 PMID:21471153
- mes-4 (Histone-lysine N-methyltransferase mes-4): acts upstream of or within positive effect, IMP PMID:12077420
- mix-1 (Mitotic chromosome and X-chromosome-associated protein mix-1): involved in, NAS PMID:19119011; IMP PMID:9458050
- sdc-1 (C2H2-type domain-containing protein;Zinc finger protein sdc-1): involved in, IMP PMID:11937488; NAS PMID:11937488
- sdc-2: involved in, IMP PMID:11937488; NAS PMID:11937488
- sdc-3 (Zinc finger protein sdc-3): involved in, NAS PMID:11937488
- sea-1 (T-box transcription factor 18): involved in, IGI with ceh-39, sex-1 PMID:16139225; IGI with fox-1, sex-1 PMID:16139225; IGI with sdc-2 PMID:16139225; IGI with sdc-2, xol-1 PMID:16139225; 1 more
- sea-2 (Signal element on autosome protein 2): involved in, IGI with fox-1, sex-1 PMID:21471153
- sex-1 (Steroid hormone receptor family member cnr14): involved in, IGI with fox-1 PMID:16139225; IMP PMID:33372658
- xol-1 (XO lethal protein 1): involved in, IMP PMID:3167975; IMP PMID:33372658; IMP PMID:9217163

Complexes and other annotated entities (2):
- Condensin I-like dosage compensation complex: involved in, NAS PMID:19119011
- SDC complex: involved in, NAS PMID:11937488

GO term: dosage compensation by hypoactivation of X chromosome
Compensating for the two-fold variation in X:autosome chromosome ratios between sexes by an inactivation of a proportion of genes on both of the X chromosomes of the XX sex, leading to a decrease, of half, of the levels of gene expression from these chromosomes. An example of this process is found in Caenorhabditis elegans.
Identifier: GO:0042464
Parent terms: is a sex-chromosome dosage compensation
